Organism: Homo sapiens
Source: miEAA, NPInter mature

microRNAs (3):
- hsa-miR-152-3p
- hsa-miR-3666
- hsa-miR-217-5p

microRNA set: PSPC1
